# SEMA3E

Organism: Homo sapiens
Source: miEAA, miRTarBase mature

microRNAs (59):
hsa-miR-122-3p, hsa-miR-1236-3p, hsa-miR-1247-3p, hsa-miR-1250-3p, hsa-miR-1288-3p, hsa-miR-129-5p, hsa-miR-1304-3p, hsa-miR-1307-3p, hsa-miR-1470, hsa-miR-153-5p, hsa-miR-17-3p, hsa-miR-222-5p, hsa-miR-2276-3p, hsa-miR-2276-5p, hsa-miR-3124-3p, hsa-miR-3672, hsa-miR-4284, hsa-miR-4287, hsa-miR-4294, hsa-miR-4418, hsa-miR-4469, hsa-miR-4638-5p, hsa-miR-4667-3p, hsa-miR-4685-3p, hsa-miR-4743-5p,
hsa-miR-4753-3p, hsa-miR-4754, hsa-miR-4760-3p, hsa-miR-4768-5p, hsa-miR-4778-3p, hsa-miR-509-3-5p, hsa-miR-509-5p, hsa-miR-5693, hsa-miR-5696, hsa-miR-579-3p, hsa-miR-615-3p, hsa-miR-642a-5p, hsa-miR-6499-3p, hsa-miR-6515-3p, hsa-miR-664a-3p, hsa-miR-664b-3p, hsa-miR-6722-5p, hsa-miR-6741-3p, hsa-miR-6809-3p, hsa-miR-6812-3p, hsa-miR-6817-3p, hsa-miR-6830-3p, hsa-miR-6833-3p, hsa-miR-6845-3p, hsa-miR-6864-3p,
hsa-miR-6867-3p, hsa-miR-6873-3p, hsa-miR-6878-3p, hsa-miR-6890-3p, hsa-miR-6892-3p, hsa-miR-7110-3p, hsa-miR-7113-3p, hsa-miR-8055, hsa-miR-877-3p
